Organism: Homo sapiens
Source: KEA3, Cheng.KSIN library
Content: kinase-substrate interactions compiled by Cheng and colleagues

Substrates (5):
MBNL3, MAP2K7, EIF2AK2, KLHL25, ZNF397

Kinase: MAP3K13 (mitogen-activated protein kinase kinase kinase 13)
